GO term: adenylate cyclase activator activity
Species: Nakaseomyces glabratus CBS 138
Database: Gene Ontology annotations
Description: Binds to and increases the activity of adenylate cyclase.
Identifier: GO:0010856
Parent terms: is a cyclase activator activity; is a adenylate cyclase regulator activity
Aspect: molecular function
Evidence codes: IEA electronic annotation

Genes annotated directly (1):
- CAGL0I08195g: enables, IEA
